Organism: Rattus norvegicus
Source: Gene Ontology annotations
Aspect: molecular function
Evidence codes: ISO sequence orthology

Genes annotated directly (1):
- Akr1b1 (aldo-keto reductase family 1 member B1): enables, ISO

GO term: glyceraldehyde oxidoreductase activity
Catalysis of the reaction: A + D-glyceraldehyde + H2O = (R)-glycerate + AH2 + H+.
Identifier: GO:0043795
Parent terms: is a oxidoreductase activity, acting on the aldehyde or oxo group of donors
